Organism: Danio rerio
Source: Gene Ontology annotations
Aspect: biological process
Evidence codes: IBA biological aspect of ancestor

Genes annotated directly (1):
- ptger3 (prostaglandin E receptor 3 (subtype EP3)): involved in, IBA

GO term: intestine smooth muscle contraction
A process in which force is generated within smooth muscle tissue, resulting in a change in muscle geometry. This process occurs in the intestine. Force generation involves a chemo-mechanical energy conversion step that is carried out by the actin/myosin complex activity, which generates force through ATP hydrolysis. The intestine is the section of the alimentary canal from the stomach to the anal canal. It includes the large intestine and small intestine.
Identifier: GO:0014827
Parent terms: is a phasic smooth muscle contraction; is a gastro-intestinal system smooth muscle contraction
